PMC6547541-13059 2019 1713 MOESM2 ESM.xlsx-Clo UP-Unnamed 29
Homo sapiens, Enrichr library Rummagene signatures

Study: PMC6547541
Set type: gene sets mined from supplementary tables of open-access papers
Resource: https://rummagene.com/

Labelled up (18):
SLC8A2 SLC12A5 TMOD1 TSPAN2 TNF RGS9 SYT16 RAB26 RAP1GAP2 CARMIL2 XYLT2 SLC7A4 VTA1 SH2D3C VEGFB STMN3 RUFY3 TTPA
